Set: LINC02539
Species: Homo sapiens
Database: Enrichr library lncHUB lncRNA Co-Expression
Set type: genes whose expression correlates most with the named gene across public RNA-seq samples
Resource: https://amp.pharm.mssm.edu/lnchub/

Genes (100):
ACAT2 ACE2 AGRP ALKAL2 AMHR2 ANKDD1A AS3MT ASB17 ASB4 ASH2L ATP2B3 BORCS7-ASMT C2CD2 CBLN3 CCDC197 CCDC69 CIMIP2B CLEC4M CLRN1 CYB5B CYP11A1 CYP17A1 CYP21A2 CYP51A1 DHCR7
DUSP16 EBP EDA ERG28 FATE1 FCN2 FDX1 FDXR FITM1 GNRHR GRAMD1B GSTA3 HCRTR2 HMGCR HMGCS1 HSPA9 HSPD1 HSPE1-MOB4 IDI1 ING2 INHA KCNK3 KLHDC8B LDLR LONP1
LRRD1 MAGEL2 MAMSTR MAP3K15 MC2R MGARP MMAB MOB4 MSMO1 MVD MVK NDN NDUFC1 NPTX2 NR5A1 NSDHL PEG3 PELO PEX3 PGRMC1 PLBD2 POR PORCN PPP2R1A PRKACA
QPCT RAET1G RNASE11 SCARB1 SERPINA5 SH3BP5 SIGLEC11 SLC35F4 SMIM10L2A SMIM10L2B SOAT1 SPMIP5 SRRM3 STAR TAFA4 TBX3 THSD7B TM7SF2 TMEM266 TSPAN17 TXLNG XKR3 ZNF275 ZNF616 ZNF836
